# ers

Organism: Homo sapiens
Source: Harmonizome dataset GeneRIF Biological Term Annotations
Set type: biological term
Association: gene-biological term associations from literature-supported statements describing functions of genes
Measurement: association by literature curation

Genes (17):
AR, AVP, BSG, DNAAF4, ENG, ESR1, ESR2, ESRRA, ESRRB, ESRRG, HOXB9, MAOB, NCOA3, NOS3, ORAI1, PRL, TERT
